GO term: platelet alpha granule membrane
Species: Canis lupus familiaris
Database: Gene Ontology annotations
Description: The lipid bilayer surrounding the platelet alpha granule.
Identifier: GO:0031092
Synonyms: platelet alpha-granule membrane
Parent terms: is a secretory granule membrane; part of platelet alpha granule
Aspect: cellular component
Evidence codes: IEA electronic annotation

Genes annotated directly (1):
- SNCA (synuclein alpha): colocalizes with, IEA
